Organism: Homo sapiens
Source: DSigDB
Evidence: Therapeutic Target Database

Inhibitor (7):
ABL2 SRC LCK FGFR1 PDGFRB ABL1 PDGFRA

Compound: PD173955
